postsynaptic signal transduction
Sus scrofa, Gene Ontology annotations

Signal transduction in which the initial step occurs in a postsynapse.

Identifier: GO:0098926
Synonyms: postsynaptic signaling pathway
Parent terms: is a signal transduction; part of synaptic signaling
Child terms with annotated genes: acetylcholine receptor signaling pathway (32); postsynapse to nucleus signaling pathway (2)
Aspect: biological process
Evidence codes: IEA electronic annotation

Genes annotated directly (1):
- ARRB2 (arrestin beta 2): involved in, IEA

Further genes annotated to more specific terms (34):
- A0A5G2R6Q7
- CHRM1 (cholinergic receptor muscarinic 1)
- CHRM2 (cholinergic receptor muscarinic 2)
- CHRM3 (cholinergic receptor muscarinic 3)
- CHRM4 (cholinergic receptor muscarinic 4)
- CHRM5 (cholinergic receptor muscarinic 5)
- CHRNA1 (cholinergic receptor nicotinic alpha 1 subunit)
- CHRNA10 (cholinergic receptor nicotinic alpha 10 subunit)
- CHRNA2 (cholinergic receptor nicotinic alpha 2 subunit)
- CHRNA3 (cholinergic receptor nicotinic alpha 3 subunit)
- CHRNA4 (cholinergic receptor nicotinic alpha 4 subunit)
- CHRNA5 (cholinergic receptor nicotinic alpha 5 subunit)
- CHRNA6 (cholinergic receptor nicotinic alpha 6 subunit)
- CHRNA7 (cholinergic receptor nicotinic alpha 7 subunit)
- CHRNA9 (cholinergic receptor nicotinic alpha 9 subunit)
- CHRNB1 (cholinergic receptor nicotinic beta 1 subunit)
- CHRNB2 (cholinergic receptor nicotinic beta 2 subunit)
- CHRNB3 (cholinergic receptor nicotinic beta 3 subunit)
- CHRND (cholinergic receptor nicotinic delta subunit)
- CHRNG (cholinergic receptor nicotinic gamma subunit)
- GNA11 (G protein subunit alpha 11)
- GNAQ (G protein subunit alpha q)
- HRH3 (histamine receptor H3)
- ITPR1 (inositol 1,4,5-trisphosphate receptor type 1)
- LOC100512810 (acetylcholine receptor subunit epsilon)
- LY6H (lymphocyte antigen 6 family member H)
- LYNX1 (Ly6/neurotoxin 1)
- LYPD1 (LY6/PLAUR domain containing 1)
- LYPD2
- OPRM1 (opioid receptor mu 1)
- PRR7 (proline rich 7, synaptic)
- PSCA (prostate stem cell antigen)
- RELA (RELA proto-oncogene, NF-kB subunit)
- RGS10 (regulator of G protein signaling 10)
